Peptidase C19, ubiquitin carboxyl-terminal hydrolase
Homo sapiens, Harmonizome dataset InterPro Predicted Protein Domain Annotations

Link: https://www.ebi.ac.uk/interpro/entry/IPR001394
Set type: protein domain
Association: protein-protein domain associations by sequence similarity to domain signatures
Measurement: association by computational motif search

Genes (70):
CYLD, USP1, USP10, USP11, USP12, USP13, USP14, USP15, USP16, USP17L1, USP17L10, USP17L11, USP17L12, USP17L13, USP17L17, USP17L18, USP17L19, USP17L2, USP17L20, USP17L21, USP17L22, USP17L24, USP17L3, USP17L4, USP17L5,
USP17L7, USP17L8, USP18, USP19, USP2, USP20, USP21, USP22, USP24, USP25, USP26, USP27X, USP28, USP29, USP3, USP30, USP31, USP32, USP33, USP34, USP35, USP36, USP37, USP38, USP39,
USP4, USP40, USP42, USP43, USP44, USP45, USP46, USP47, USP48, USP49, USP5, USP50, USP51, USP53, USP54, USP6, USP7, USP8, USP9X, USP9Y
